TEAD1 (TEA domain transcription factor 1)
Homo sapiens, ChIP-Atlas target genes

Method: ChIP-seq peaks within 1 kb of the transcription start site, averaged over public experiments; at most 1,000 genes are listed

Genes ranked by mean peak score (1000):
AMOTL2, CCN2, PTPN14, LATS2, TEAD4, MYL12B, PKP4, TSPAN4, LRP6, TEAD1, CTDSP2, MYL12A, C18orf63, SKA2, PRR11, ZMYND11, NEBL, CRY1, DNAJB5, WTIP, TRIP6, HDAC7, ARHGEF17, EHBP1, PRKCI,
ANKRD1, VGLL4, SLFN12, RIOK3, SLC12A5, WWC2, NR4A1, DIS3L, POC1A, GLIPR1L1, CREB3L2, CFAP298-TCP10L, CFAP298, SYDE2, NR4A3, FBXL18, LHX4, H3C2, H2AC4, LDB1, BCAM, KNTC1, MXRA8, VEPH1, SMNDC1,
S100A16, SH3BP4, FSCN1, FKBP9, NEMF, SERTAD2, RAD23B, SLC39A1, GINS1, CELSR3, NFYC, SNRPC, AJUBA, TJP2, KCTD11, MTRNR2L8, ERBB2, TNNT2, PFKFB3, CFAP54, MTRNR2L2, NKIRAS1, ITGB2, BCL9L, SH3TC2,
SYDE1, RNF207, EIF3M, KANK3, LAMB2, THBS1, DUSP3, SEH1L, TMEM265, DEAF1, SRI, LMOD1, AP2M1, AVPI1, RAPGEF2, PDCD1LG2, SPAG7, TK1, HELZ, PAPSS1, GAS2L1, PPP1R13L, POLR1G, GRN, NOTCH2NLC,
TMEM160, NOTCH2NLB, PLEKHF2, TMOD3, CEP170B, MSRB3, MARCHF4, KRTAP3-1, THAP6, TMEM200B, RBM17, IFTAP, RAI14, DELE1, NOTCH2, KRT80, ANXA3, TRAM1, GSE1, LMO7, TRAK1, SSR3, NOTCH2NLA, CLTB, GCNT2,
ADGRF3, SBDS, NXNL2, PHACTR4, RGS5, ZNF169, ZNF181, RABGEF1, TRAF4, TBCCD1, DNAJB11, CNN3, CCN1, TCF4, SVIP, METTL24, DAGLB, PHACTR1, LIMA1, FAM186A, KRTAP2-3, CDS1, PARG, DIAPH3, ROCK2,
SMC3, SIX5, CDK6, H4C8, TNFAIP1, IFT20, IFRD1, ZBTB38, ADIPOR1, RHBDF1, RNF43, TGIF2, TENM3, MCCC1, SLC12A4, MATCAP2, RGPD2, RGPD1, RARG, DPAGT1, RAB30, YAP1, FAM111A, VTN, ZNF839,
NAA50, SLC49A4, HSPBAP1, PARP2, NPPB, MSANTD3, VKORC1L1, PRSS22, LMCD1, STIP1, KIF23, ALOXE3, AP1M1, PRSS27, ANLN, DMKN, GTPBP4, CLU, EPHA2, FGF1, RC3H2, RHOD, SORL1, STK11IP, CA5B,
IL16, SCNN1A, RASSF7, LMNTD2, MTIF3, ATP6V1A, SYT16, CHST14, KRTAP4-9, PHLPP1, NINJ2, PANX1, MSANTD4, HSPA4L, WHR1, DXO, TNFRSF12A, VOPP1, NFKB1, SYNJ2, ABL2, PNPLA6, OTUD1, TPD52L2, CLYBL,
GTPBP3, CDC37, MALSU1, NOCT, CPA4, ATAD2, MYL6, CCDC12, UNK, C4BPB, HIVEP2, MATN3, DNAAF8, ANKS3, YPEL3, COL21A1, TTC23, ZNF219, TMEM253, NUFIP2, IL7R, RCAN1, TMEM139, NR1D2, OARD1,
DST, UNC13D, SYT8, IPPK, COQ8B, DDAH1, ZNF609, TNS2, PKIB, CNKSR1, CMIP, DDX17, CLDND1, ANXA9, L1CAM, ZNF444, DAW1, PTPN21, DUSP4, PAPLN, CALD1, KDM4C, SH2D4A, MSLN, ITSN1,
CRYZL1, UEVLD, PHLDA3, SLC66A3, PPP1R14B, HPD, ZNF234, NHSL3, UBL7, CD82, EIF3F, NBN, COXFA4, KIFC3, PNKD, ARHGEF10, PAWR, SERPINB8, KRT8, POGZ, RPL6, PTPN11, PLS1, MKRN2OS, APOL2,
PKD1L2, MRPS14, AFG3L2, ACLY, APPBP2, EIF4EBP2, HRCT1, NNMT, OR2F2, C1orf198, RBM22, PRIM2, ZNF12, COP1, TYSND1, MAST2, NDST3, RASSF1, LOC100996750, KRTAP4-7, TAX1BP3, EMC6, EID2, RASA2, HGS,
ARL16, MICB, AXL, EIF5A2, WBP11, CXXC5, C12orf60, DYNC2I2, APEH, TMEM106C, APRT, ARRB2, IQANK1, SACK1H, STRA6, DNAJB4, BEST3, PLEKHG3, LSM14A, KISS1, MICA, MAMSTR, DAPP1, NTF4, KIF20A,
BRD8, MAP3K7CL, MRPS24, KCNE1, FGD3, MIEF2, PPP4R3B, ACVR1, SPTSSB, PRDM11, NBR1, ABCB8, TIAM1, ZNF106, PRMT2, RAB23, COTL1, RPS3A, SYTL2, FZD7, BID, GULP1, SCOC, ZFHX3, ZNF623,
NFKB2, PTPRJ, LOC100129484, MAP3K13, CLTC, STARD10, UQCRC2, RTN4, CDH3, SEC62, DHRS3, ZMYM4, IGF2BP2, KANSL1L, RPL32, CTDSPL2, FUNDC1, LGALS8, DAB2, SNAPC2, NECTIN2, DSP, NFATC2IP, EFEMP1, SLC25A24,
GPSM1, RCC1, APOE, CST6, BSG, RAB17, TINAGL1, SVOPL, NAPG, SMAD7, MTAP, TBC1D22A, ITGB4, PEPD, COQ5, SH3D19, TACC2, CSE1L, NATD1, STX7, KPTN, ADAP1, DMTF1, RASGRP3, CDK11A,
CCL2, TRIM17, NLRP1, ACTN4, TGM1, GAS2L3, NLRP3, AMD1, DLC1, CHD7, L3HYPDH, ERCC6L2, NOLC1, JDP2, DAG1, PLSCR3, RNF39, ARAP2, SLMAP, PDSS2, NEXN, IQSEC2, BICD1, SNX5, MGME1,
S100A2, LAMB3, KIF1C, FLII, RPSA2, C6orf132, ERICH2, PSAP, ARHGDIB, CBX5, REST, ADIPOQ, ADGRG1, TGIF1, HACD1, ECHDC1, ZCCHC8, AGAP3, TRUB1, SRF, FREM2, SPDEF, NCKAP5L, NFYA, ALG10,
SYNJ1, DYRK1A, PTPRK, SMIM3, GIPC1, ZBED11, DHCR7, KLHDC7A, NTPCR, PICALM, CDKN2C, THOC3, BMPR1A, CNTRL, CD2BP2, ATG14, FAM13B, SMAD4, LAMC2, P4HTM, CAPN5, CDK19, NIPAL3, CDK5RAP2, STAT2,
TES, RILPL1, PPIA, TIGD2, MME, TUBG2, KCTD3, REPIN1, GLRX, SYBU, ZNF141, RPS6KA4, RAB2A, C10orf143, ZNF83, PLEC, PNO1, VAMP5, NINJ1, PTCH1, SIRT4, ANXA2, HDAC9, MBNL2, ERCC3,
CHCHD3, CCNG2, COBLL1, PLEKHH3, CYBRD1, MAFA, ARFGEF1, JADE1, OSMR, RFC1, MCC, ITPR2, VGLL1, CDC42EP1, DTD2, XKR7, ITGB1, CHRNB3, SMARCA2, LCN2, CCNQ, UNC45A, DLX4, TMIE, ARHGEF38,
ALS2CL, NFKBID, MRI1, HCST, EDC3, ADAMTS12, CDK11B, NCOA3, PAQR4, NUDCD3, TFAP2A, BABAM1, CAMSAP2, MEIS2, EIF4A2, WIPI1, NUP107, ZNG1E, S100A12, LYPLAL1, RXRA, DDX5, ZNF391, UBA1, MAP3K3,
PPP2R5E, HSPB8, MIOS, ACSL1, TJP1, KYAT1, DBT, POR, PKM, PCDHA12, LMAN2, RRAS, COL12A1, PTDSS2, HEATR1, ATP1A1, TXNL4B, MED20, DHX38, BYSL, TIGAR, AZIN1, ALG10B, AHNAK, PIK3R4,
PIEZO1, ATP8B2, SLC37A4, TCF19, CCHCR1, ZBTB45, TMEM52B, SPOP, ZNF579, CFLAR, DOCK9, FABP3, DUSP6, RAB34, NAP1L1, SEPSECS, SHLD1, TMCC1, PDCD6IP, CARD9, MAMDC2, MGLL, CAST, UBXN4, GLIS1,
MICAL2, KRT13, PPFIBP2, PLEKHA1, RAP1A, PRR3, NEO1, GNL1, BUB1B, SWAP70, FAAP20, PPP1R15A, EMP1, SALL4, TRIM37, ETV4, TGFB2, PDZK1, KIFBP, COL9A3, ARHGAP32, RAET1L, PPM1M, ING1, N4BP2,
SLC39A13, DMPK, FSTL5, IQSEC1, TRIM6-TRIM34, TRIM6, CTNNAL1, MED25, CCND3, ZNF699, AP5S1, PTPRH, NT5C2, CNOT4, ANXA8, SNCG, IRF2BPL, TMPRSS13, FAIM, REV3L, ADPRH, BTN3A3, TET3, KDM5A, CCDC77,
WSB2, KRT19, POMGNT2, C2CD2, IDH3B, CAVIN1, C4orf36, AKAP9, MCM7, GFOD1, DENND1B, SEMA3C, RHNO1, FOXM1, LGALSL, GPR39, SETD1A, GPN3, FAM216A, ANXA8L1, RAD18, CNKSR3, ZFP36L1, NPAS3, MAP1B,
ANXA11, SPECC1, DUSP23, FUZ, BATF, PSMC5, FTSJ3, PTGR2, FNDC3B, SMAD3, KRT4, SRP68, SLC46A3, RNF19A, MBD6, ZNF432, PCNP, PGCKA1, DPH1, HK1, OSBP, AARSD1, TRIQK, RWDD2A, PGM3,
HSD17B1, TEX2, LARP1, KIAA1217, PRPS1, E2F6, REXO2, KLHL38, SLC16A6, ARSG, FBXO38, ZSWIM4, ADAMTSL4, MYPN, ADAMTSL5, CHST15, CCDC88C, PDK2, PALS1, MOCS2, ANXA6, NPTN, COPS7B, TPRG1L, CD59,
NEDD4L, SLC25A23, RIPOR1, HNRNPL, RPS13, PLGRKT, HMGB2, RASGRF1, DNAAF11, PLAC9, AK2, RRS1, RBM47, FIGN, SLC7A6, HERC3, NUP160, RHBDD1, IRS1, NES, PRKAG2, MAP3K4, CLCN4, RNASE7, AP4M1,
SH2D5, CASP4, PIP4K2B, CCNG1, ASXL1, MBIP, UPK3B, SKI, RNPEP, SLC60A2, CFAP276, BLCAP, PSMB4, TBL1X, TRAPPC14, S100A11, ZNG1C, ZNF18, PFKM, FSTL3, MICU1, IPO13, ST20-MTHFS, LY6K, ANKRD50,
ANKRD18B, CSDE1, CSPP1, CARS2, ATP6V1F, CEP78, CORO1C, NUDCD2, HMMR, GGCT, C1QTNF6, AIP, IFNAR1, C17orf58, FAM47E-STBD1, FAM47E, CAVIN2, ATG4C, MID1, TUBB, TEX12, YJU2B, TEDC1, SMARCD3, NAB2,
TRAP1, JPH2, ZFAND6, RBMXL1, KYAT3, MAML1, TEAD3, TRNAU1AP, LYPLA1, TSTD2, NCBP1, ERLN, PHKB, ITFG1, HEPACAM, ARID5B, PDXDC1, NANP, BRWD1, AXIN2, BCL6, SERTAD1, MGST3, TBCE, PPP6R3,
MT2A, HES4, ARL14, HERC4, MUC20, C20orf96, BIRC2, SLC35B1, PGAM1, H2AC21, MAPK6, TSTD3P, PWWP2A, IL17RE, CCDC102A, POT1, MXRA7, TMEM64, SHB, MTFR2, NHP2, FUBP1, ZNF326, CAP2, XG,
SLC1A5, SMPDL3B, IER3, ZNF214, NLRP14, CYCS, MCUR1, NT5DC3, EZH1, RASGRP2, EDEM2, STC2, TINF2, CRPPA, VTCN1, PRR13, OSBPL1A, NUTM2E, MED18, TRIM5, DDR1, RRAS2, HYKK, SEPTIN9, KHDRBS1,
TMEM192, TMEM9, KCNMA1, TRNP1, ZHX3, SHBG, IL6ST, CDKN2B, POU5F1, HRH1, ETS1, GSN, CASKIN2, PAM, TMEM218, TMEM125, PAIP1, STX3, ALOX5AP, CTSS, TANC2, TAL2, FLNC, DSE, CTNNA1,
IL23A, SARS2, PLAC8, MRPS12, ANKRD13C, ZFX, SQLE, ZNF76, MAP2K3, DYNLL2, CYFIP1, GLIS2, ACY1, SCAMP5, GUCA1B, RDH13, PAAF1, COA4, ADGRG7, IDUA, TBC1D14, RNF44, TUBB6, LIMK2, PLA2R1,
DHX30, AGL, CTF1, PHAX, CNNM2, CEP15, RUNX1, DNAH6, VSIR, THRB, NUMB, MTRES1, PLPP2, CCNT2, PYROXD2, NDUFS6, THAP1, CTH, CSRNP1, CDC42BPA, LPP, MRPL45, FHIP1B, TTLL12, MEF2D,
A4GALT, FPGS, RALGAPB, TIMP2, KRTAP27-1, STK40, SDC4, OTUB1, WDR13, UACA, SOWAHC, SEPTIN10, NDE1, MARF1, JARID2, GLT8D2, FOXJ3, EIF4A3, TCTN3, SPART, TMPRSS3, CTAGE1, ASPH, ITPK1, SET
